# ELOVL5

Organism: Homo sapiens
Source: miEAA, NPInter mature

microRNAs (172):
hsa-miR-622, hsa-miR-758-3p, hsa-miR-149-3p, hsa-miR-5195-3p, hsa-miR-592, hsa-miR-587, hsa-miR-148a-3p, hsa-miR-24-2-5p, hsa-miR-186-3p, hsa-miR-1284, hsa-miR-1258, hsa-miR-23b-3p, hsa-miR-130a-3p, hsa-miR-4255, hsa-miR-377-3p, hsa-miR-24-1-5p, hsa-miR-373-3p, hsa-miR-624-3p, hsa-miR-199b-3p, hsa-miR-1197, hsa-miR-1257, hsa-miR-3161, hsa-miR-618, hsa-miR-33a-3p, hsa-miR-455-3p,
hsa-miR-589-3p, hsa-miR-573, hsa-miR-489-3p, hsa-miR-643, hsa-miR-19a-3p, hsa-miR-520f-3p, hsa-miR-3065-3p, hsa-miR-374b-3p, hsa-miR-3074-3p, hsa-miR-183-3p, hsa-miR-516a-3p, hsa-miR-2276-3p, hsa-miR-548v, hsa-miR-876-3p, hsa-miR-4291, hsa-miR-181b-5p, hsa-miR-616-3p, hsa-miR-527, hsa-miR-411-3p, hsa-miR-665, hsa-miR-3182, hsa-miR-19b-1-5p, hsa-miR-34a-3p, hsa-miR-561-3p, hsa-miR-29b-1-5p,
hsa-miR-29b-2-5p, hsa-miR-410-3p, hsa-miR-331-3p, hsa-miR-16-1-3p, hsa-miR-34c-3p, hsa-miR-497-3p, hsa-miR-181d-5p, hsa-miR-330-3p, hsa-miR-597-5p, hsa-miR-18b-5p, hsa-miR-218-1-3p, hsa-miR-203a-3p, hsa-miR-548a-3p, hsa-miR-875-3p, hsa-miR-187-3p, hsa-miR-152-3p, hsa-miR-139-3p, hsa-miR-181a-3p, hsa-miR-611, hsa-miR-371a-3p, hsa-miR-3064-3p, hsa-miR-18b-3p, hsa-miR-324-3p, hsa-miR-4262, hsa-miR-532-3p,
hsa-miR-138-2-3p, hsa-miR-452-3p, hsa-miR-29a-3p, hsa-miR-2052, hsa-miR-34b-3p, hsa-miR-212-5p, hsa-miR-4289, hsa-miR-548p, hsa-miR-544a, hsa-miR-3143, hsa-miR-409-3p, hsa-miR-548o-3p, hsa-miR-3163, hsa-miR-219a-1-3p, hsa-miR-340-3p, hsa-miR-1911-3p, hsa-miR-449a, hsa-miR-1271-5p, hsa-miR-551b-3p, hsa-miR-425-3p, hsa-miR-18a-3p, hsa-miR-4735-5p, hsa-miR-493-5p, hsa-miR-548t-5p, hsa-miR-30e-3p,
hsa-miR-548f-3p, hsa-miR-148b-3p, hsa-miR-888-3p, hsa-miR-128-3p, hsa-miR-500a-3p, hsa-miR-4307, hsa-miR-181c-3p, hsa-miR-96-3p, hsa-miR-1246, hsa-miR-224-3p, hsa-miR-32-3p, hsa-miR-3171, hsa-miR-548u, hsa-miR-23a-3p, hsa-miR-935, hsa-miR-633, hsa-miR-30a-3p, hsa-miR-302a-3p, hsa-miR-196a-3p, hsa-miR-641, hsa-miR-506-3p, hsa-miR-30d-3p, hsa-miR-3145-3p, hsa-miR-514a-3p, hsa-miR-548g-3p,
hsa-miR-646, hsa-miR-124-3p, hsa-miR-6504-3p, hsa-miR-219a-2-3p, hsa-miR-889-3p, hsa-miR-1-3p, hsa-miR-223-3p, hsa-miR-30b-3p, hsa-miR-335-3p, hsa-miR-449b-3p, hsa-miR-568, hsa-miR-30c-1-3p, hsa-miR-4275, hsa-miR-4302, hsa-miR-4263, hsa-miR-4260, hsa-miR-190b-5p, hsa-miR-15b-3p, hsa-miR-380-3p, hsa-miR-600, hsa-miR-199a-3p, hsa-miR-9-3p, hsa-miR-466, hsa-miR-3142, hsa-miR-518a-3p,
hsa-miR-596, hsa-miR-4274, hsa-miR-1323, hsa-miR-3131, hsa-miR-548e-3p, hsa-miR-190a-5p, hsa-miR-28-3p, hsa-miR-2053, hsa-miR-582-3p, hsa-miR-485-3p, hsa-miR-206, hsa-miR-543, hsa-miR-583, hsa-miR-145-3p, hsa-miR-1279, hsa-miR-4257, hsa-miR-576-3p, hsa-miR-668-3p, hsa-miR-379-3p, hsa-miR-3159, hsa-miR-1225-3p, hsa-miR-29c-3p
